microRNA set: RP5-1096D14.3
Species: Homo sapiens
Database: miEAA, NPInter mature

microRNAs (1):
hsa-miR-216a-3p
